Organism: Homo sapiens
Source: miEAA, miRTarBase mature

microRNAs (2):
hsa-miR-192-5p hsa-miR-215-5p

microRNA set: ANAPC10
